# establishment of protein localization to extracellular region

Organism: Canis lupus familiaris
Source: Gene Ontology annotations
Aspect: biological process
Evidence codes: IEA electronic annotation

The directed movement of a protein to a specific location within the extracellular region.

Genes annotated directly (2):
- LRRC32 (leucine rich repeat containing 32): involved in, IEA
- LTBP1 (latent transforming growth factor beta binding protein 1): involved in, IEA

Further genes annotated to more specific terms (47):
- HNF1A (HNF1 homeobox A)
- NFKBIZ (NFKB inhibitor zeta)
- VIP (vasoactive intestinal peptide)
- PTPRN (protein tyrosine phosphatase receptor type N)
- A0A8I3NXN9
- TVP23B (trans-golgi network vesicle protein 23 homolog B)
- SVBP (small vasohibin binding protein)
- WLS (Wnt ligand secretion mediator)
- RAB11FIP2 (RAB11 family interacting protein 2)
- A0A8I3NNM4
- A0A8I3QS10
- PRKACA (protein kinase cAMP-activated catalytic subunit alpha)
- TANGO6 (transport and golgi organization 6 homolog)
- A0A8I3NW76
- CRLF1 (cytokine receptor like factor 1)
- PRF1 (perforin 1)
- NAGPA (N-acetylglucosamine-1-phosphodiester alpha-N-acetylglucosaminidase)
- CPLX3 (complexin 3)
- GPLD1 (glycosylphosphatidylinositol specific phospholipase D1)
- MTTP (microsomal triglyceride transfer protein)
- MIA3 (MIA SH3 domain ER export factor 3)
- HPS6 (HPS6 biogenesis of lysosomal organelles complex 2 subunit 3)
- GSDMD (gasdermin D)
- COPG1 (COPI coat complex subunit gamma 1)
- A0A8I3RYX2
- ARFGAP3 (ADP ribosylation factor GTPase activating protein 3)
- MON1A (MON1 homolog A, secretory trafficking associated)
- MIA2 (MIA SH3 domain ER export factor 2)
- TANGO2 (transport and golgi organization 2 homolog)
- COPG2 (COPI coat complex subunit gamma 2)
- FGG (fibrinogen gamma chain)
- ABCA1 (ATP binding cassette subfamily A member 1)
- SLC30A8 (solute carrier family 30 member 8)
- A0A8I3PYU7
- CAVIN1 (caveolae associated protein 1)
- EDNRB (endothelin receptor type B)
- AFM (afamin)
- TVP23A (trans-golgi network vesicle protein 23 homolog A)
- TMEM167A (transmembrane protein 167A)
- PORCN (porcupine O-acyltransferase)
- RAB27A (RAB27A, member RAS oncogene family)
- MAFA (MAF bZIP transcription factor A)
- RCN3 (reticulocalbin 3)
- SNCG (synuclein gamma)
- ERP29 (endoplasmic reticulum protein 29)
- HNF1B (HNF1 homeobox B)
- RAB3A (RAB3A, member RAS oncogene family)

Identifier: GO:0035592
Synonyms: establishment of protein localisation in extracellular region; establishment of protein localization in extracellular region
Parent terms: is a establishment of protein localization
Child terms with annotated genes: protein secretion (46); protein transport within extracellular region (1)
